SRSF3 (serine and arginine rich splicing factor 3) (part 2 of 6)
Homo sapiens, GTRD 20.06

Method: at least one ChIP-seq meta-cluster of the factor in the promoter, -1000 to +100 bp from the transcription start site

Bound genes, continued:
CD68, CD7, CD79A, CD79B, CD81, CD82, CD8A, CD9, CD99, CD99L2, CDADC1, CDAN1, CDC123, CDC14A, CDC14B, CDC20, CDC20-DT, CDC25A, CDC25B, CDC25C, CDC26, CDC27, CDC34, CDC37, CDC37L1,
CDC37L1-DT, CDC42, CDC42BPA, CDC42BPB, CDC42BPG, CDC42EP3, CDC42EP4, CDC42SE1, CDC42SE2, CDC45, CDC5L, CDC6, CDC7, CDC73, CDCA2, CDCA3, CDCA5, CDCA7, CDCA8, CDCP1, CDH1, CDH11, CDH13, CDH13-AS2, CDH16,
CDH2, CDH22, CDH23, CDH23-AS1, CDH24, CDH5, CDHR2, CDHR3, CDHR4, CDHR5, CDIN1, CDIP1, CDK1, CDK10, CDK11A, CDK11B, CDK12, CDK13, CDK16, CDK17, CDK18, CDK19, CDK2, CDK2AP1, CDK2AP2,
CDK3, CDK4, CDK5, CDK5R1, CDK5R2, CDK5RAP1, CDK5RAP2, CDK5RAP3, CDK6, CDK6-AS1, CDK7, CDK8, CDK9, CDKAL1, CDKL1, CDKL3, CDKN1B, CDKN1C, CDKN2A, CDKN2AIP, CDKN2B-AS1, CDKN2C, CDKN2D, CDKN3, CDNF,
CDO1, CDPF1, CDR2, CDR2L, CDRT15P3, CDS1, CDS2, CDT1, CDV3, CDX1, CEACAM1, CEACAM16, CEACAM16-AS1, CEACAM19, CEACAM7, CEACAMP1, CEBPA, CEBPA-DT, CEBPB, CEBPB-AS1, CEBPG, CEBPZ, CEL, CELA3A, CELA3B,
CELF1, CELF2, CELF3, CELF5, CELP, CELSR1, CELSR2, CELSR3, CEMIP2, CEMP1, CENATAC, CENPA, CENPBD1P, CENPC, CENPE, CENPF, CENPH, CENPL, CENPM, CENPN, CENPO, CENPP, CENPQ, CENPS, CENPS-CORT,
CENPT, CENPU, CENPV, CENPW, CEP104, CEP112, CEP120, CEP126, CEP131, CEP135, CEP152, CEP162, CEP164, CEP170, CEP170B, CEP19, CEP192, CEP250, CEP290, CEP295NL, CEP41, CEP43, CEP44, CEP57, CEP63,
CEP68, CEP70, CEP72, CEP76, CEP78, CEP83, CEP83-DT, CEP85, CEP85L, CEP89, CEP95, CEPT1, CERCAM, CERK, CERKL, CERS1, CERS2, CERS4, CERS5, CERS6, CERT1, CES1, CES2, CES3, CES4A,
CES5A, CETN2, CETN3, CETN3-AS1, CETP, CFAP100, CFAP119, CFAP144, CFAP161, CFAP20, CFAP210, CFAP221, CFAP276, CFAP298, CFAP298-TCP10L, CFAP300, CFAP36, CFAP410, CFAP418, CFAP45, CFAP46, CFAP52, CFAP53, CFAP54, CFAP57,
CFAP61, CFAP65-AS1, CFAP68, CFAP69, CFAP74, CFAP90, CFAP92, CFAP96, CFAP97, CFAP99, CFDP1, CFL1, CFL1P1, CFL2, CFLAR, CFTR, CGAS, CGB2, CGGBP1, CGN, CGNL1, CGREF1, CGRRF1, CH25H, CHAC1,
CHAD, CHADL, CHAF1A, CHAF1B, CHAT, CHCHD1, CHCHD10, CHCHD2, CHCHD3, CHCHD4, CHCHD5, CHCHD6, CHCHD7, CHCT1, CHD1, CHD1L, CHD3, CHD4, CHD5, CHD6, CHD7, CHD8, CHD9, CHDH, CHEK1,
CHEK2, CHEK2P2, CHERP, CHFR, CHGA, CHGB, CHI3L2, CHIC2, CHID1, CHILL1, CHIT1, CHKA, CHKB, CHKB-DT, CHL1, CHLSN, CHML, CHMP1A, CHMP1B, CHMP2A, CHMP2B, CHMP3, CHMP4A, CHMP5, CHN1,
CHN2, CHP1, CHPF, CHPF2, CHPT1, CHRAC1, CHRD, CHRDL1, CHRDL2, CHRNA2, CHRNA3, CHRNA4, CHRNA7, CHRNB1, CHRNB2, CHROMR, CHST10, CHST11, CHST12, CHST13, CHST14, CHST15, CHST2, CHST3, CHST5,
CHSY1, CHTF18, CHTF8, CHURC1, CHURC1-FNTB, CIAO1, CIAO2B, CIAO3, CIAPIN1, CIB2, CIB4, CIBAR1, CIBAR1-DT, CIC, CIDEB, CIDECP1, CIITA, CILP2, CIMAP1A, CIMAP3, CIMIP5, CIMIP6, CINP, CIP2A, CIPC,
CIRBP, CIRBP-AS1, CIROP, CIROZ, CIRSR, CISD1, CISD2, CISD3, CISH, CISTR, CIT, CITED2, CITED4, CIZ1, CKAP2, CKAP2-DT, CKAP2L, CKAP5, CKB, CKLF, CKLF-CMTM1, CKMT2, CKMT2-AS1, CKS1B, CKS2,
CLASP1, CLASP2, CLASRP, CLCF1, CLCN1, CLCN2, CLCN3, CLCN4, CLCN5, CLCN6, CLCN7, CLCNKA, CLCNKB, CLDN1, CLDN12, CLDN15, CLDN16, CLDN18, CLDN19, CLDN23, CLDN3, CLDN4, CLDN5, CLDN6, CLDN7,
CLDN9, CLDND1, CLDND1-AS1, CLDND2, CLEC11A, CLEC16A, CLEC18B, CLEC18C, CLEC1A, CLEC2D, CLEC3B, CLEC4OP, CLGN, CLHC1, CLIC1, CLIC3, CLINT1, CLIP2, CLIP3, CLIP4, CLK1, CLK2, CLK3, CLK4, CLMN,
CLN3, CLN6, CLN8, CLN8-AS1, CLNS1A, CLOCK, CLPB, CLPP, CLPS, CLPSL1, CLPSL2, CLPTM1, CLPTM1L, CLPX, CLSPN, CLSTN2, CLSTN3, CLTA, CLTB, CLTC, CLTCL1, CLU, CLUH, CLUHP3, CLUL1,
CLYBL, CMAS, CMBL, CMC2, CMC4, CMIP, CMPK1, CMPK1P2, CMPK2, CMTM1, CMTM2, CMTM3, CMTM4, CMTM5, CMTM7, CMTM8, CMTR1, CMTR2, CNBD2, CNDP2, CNEP1R1, CNGA1, CNGA3, CNGB1, CNIH2,
CNIH3, CNIH3-AS2, CNKSR1, CNKSR3, CNN2, CNN3, CNNM2, CNNM3, CNOT1, CNOT10, CNOT12, CNOT2, CNOT3, CNOT4, CNOT6, CNOT6L, CNOT7, CNOT8, CNOT9, CNP, CNPPD1, CNPY2, CNPY4, CNRIP1, CNST,
CNTD1, CNTFR, CNTN2, CNTN4, CNTNAP1, CNTNAP2, CNTNAP4, CNTRL, CNTROB, COA1, COA3, COA5, COA6, COA6-AS1, COA7, COA8, COASY, COBLL1, COCH, COCH-AS1, COG1, COG2, COG3, COG4, COG5,
COG7, COG8, COIL, COL13A1, COL16A1, COL18A1, COL18A1-AS2, COL19A1, COL1A1, COL20A1, COL24A1, COL25A1, COL25A1-DT, COL26A1, COL27A1, COL4A2, COL5A1, COL6A1, COL6A2, COL6A4P1, COL7A1, COL8A1, COL8A2, COL9A1, COL9A2,
COL9A3, COLCA1, COLEC11, COLGALT1, COLGALT2, COMMD1, COMMD10, COMMD2, COMMD3, COMMD3-BMI1, COMMD4, COMMD5, COMMD6, COMT, COMTD1, COP1, COP1P1, COPA, COPB1, COPB2, COPB2-DT, COPE, COPG1, COPS3, COPS4,
COPS5, COPS6, COPS7A, COPS7B, COPS8, COPS8-DT, COPS9, COPZ1, COQ10A, COQ10B, COQ3, COQ4, COQ5, COQ6, COQ8A, COQ8B, COQ9, CORO1A, CORO1C, CORO6, CORO7, COSMOC, COTL1, COX10, COX10-DT,
COX11, COX14, COX15, COX16, COX19, COX20, COX4I1, COX4I2, COX5A, COX5B, COX6A1P4, COX6B1, COX6C, COX7A2, COX7A2L, COX7BP4, COX7C, COX8A, COX8CP1, COXFA4, COXFA4L3, CP, CPA1, CPA5, CPA6,
CPAMD8, CPB2-AS1, CPD, CPE, CPEB1, CPEB2, CPEB2-DT, CPEB3, CPEB4, CPED1, CPLANE1, CPLX1, CPLX2, CPN1, CPN2, CPNE1, CPNE2, CPNE3, CPNE5, CPNE7, CPNE8, CPPED1, CPQ, CPSF1, CPSF2,
CPSF3, CPSF4, CPSF7, CPT1A, CPT1B, CPT1C, CPTP, CPVL, CR1L, CR392039.4, CRABP2, CRACD, CRACDL, CRACR2A, CRACR2B, CRADD, CRAMP1, CRAT, CRBN, CRCP, CREB1, CREB3, CREB3L1, CREB3L2, CREB3L3,
CREB3L4, CREB5, CREBBP, CREBL2, CREBRF, CREBZF, CRELD1, CREM, CRHBP, CRHR1, CRHR2, CRIM1, CRIM1-DT, CRIP2, CRIP3, CRIPT, CRIPTO, CRISP2, CRISPLD1, CRISPLD2, CRLF1, CRLF3, CROCC, CROCCP2, CROCCP3,
CROT, CRPPA, CRTAP, CRTC2, CRTC3, CRTC3-AS1, CRY1, CRY2, CRYAB, CRYBA2, CRYBG1, CRYBG2, CRYGD, CRYGN, CRYM, CRYZ, CRYZL1, CRYZL2P, CRYZL2P-SEC16B, CS, CSAD, CSAG1, CSDE1, CSE1L, CSE1L-DT,
CSF1, CSF3R, CSGALNACT2, CSGALNACT2-DT, CSHL1, CSK, CSKMT, CSMD2, CSMD3, CSNK1A1, CSNK1A1P1, CSNK1D, CSNK1E, CSNK1G1, CSNK1G2, CSNK2A2, CSNK2B, CSPG4, CSPG5, CSPP1, CSRNP1, CSRNP2, CSRP1, CSRP2, CST3,
CST8, CST9, CSTF1, CSTF3, CSTF3-DT, CSTP1, CSTP2, CSTPP1, CT45A1, CT70, CT75, CTAGE13P, CTBP1, CTBP1-DT, CTBP2, CTC1, CTCF, CTCFL, CTDNEP1, CTDP1, CTDSP1, CTDSP2, CTDSPL, CTDSPL2, CTF1,
CTF2P, CTH, CTHRC1, CTIF, CTNNA1, CTNNA1-AS1, CTNNA2, CTNNAL1, CTNNB1, CTNNBIP1, CTNNBL1, CTNNBL1P1, CTNND1, CTNND2, CTNS, CTPS1, CTPS2, CTR9, CTRB1, CTRB2, CTRC, CTRL, CTSA, CTSB, CTSC,
CTSD, CTSF, CTSV, CTSW, CTSZ, CTTN, CTTNBP2NL, CTU1, CTU2, CUEDC1, CUEDC2, CUL1, CUL2, CUL3, CUL4A, CUL4B, CUL5, CUL7, CUL9, CUTA, CUTC, CUX1, CWC15, CWC22, CWC25,
CWC27, CWF19L1, CX3CR1, CXADR, CXCL1, CXCL11, CXCL12, CXCL16, CXCL2, CXCL3, CXCR4, CXCR5, CXorf58, CXXC1, CXXC4, CXXC5, CXXC5-AS1, CYB561, CYB561A3, CYB561D2, CYB5A, CYB5B, CYB5D1, CYB5D2, CYB5R3,
CYB5R5, CYBA, CYBC1, CYBRD1, CYC1, CYCS, CYFIP1, CYFIP2, CYLD, CYMP, CYMP-AS1, CYP1A1, CYP20A1, CYP24A1, CYP26A1, CYP26B1, CYP26C1, CYP27A1, CYP27B1, CYP27C1, CYP2A13, CYP2F1, CYP2S1, CYP2U1, CYP2U1-AS1,
CYP39A1, CYP46A1, CYP4F11, CYP4F12, CYP4F3, CYP4V2, CYP51A1, CYP51A1-AS1, CYREN, CYRIB, CYS1, CYSRT1, CYSTM1, CYTH1, CYTH2, CYTH3, CYTH4, CYTL1, CZIB, CZIB-DT, D2HGDH, DAAM2, DAB1, DAB2, DAB2IP,
DACT3, DACT3-AS1, DAD1, DAGLB, DALRD3, DANCR, DAND5, DAO, DAP, DAP-DT, DAP3, DAPK1, DAPK2, DARS1, DARS1-AS1, DARS2, DAW1, DAXX, DAZAP1, DAZAP2, DBF4, DBI, DBIL5P, DBN1, DBNDD2,
DBNL, DBP, DBX1, DCAF1, DCAF11, DCAF12, DCAF13, DCAF16, DCAF17, DCAF4, DCAF5, DCAF6, DCAF7, DCAF8, DCAKD, DCBLD1, DCBLD2, DCDC1, DCDC2B, DCK, DCLRE1A, DCLRE1B, DCLRE1C, DCP1A, DCP2,
DCPH1, DCPS, DCST2, DCTD, DCTN1, DCTN2, DCTN3, DCTN4, DCTN5, DCTN6, DCTN6-DT, DCTPP1, DCUN1D1, DCUN1D2, DCUN1D3, DCUN1D4, DCUN1D5, DCXR, DCXR-DT, DDA1, DDAH1, DDAH2, DDB1, DDB2, DDC,
DDHD1, DDHD1-DT, DDHD2, DDIAS, DDIT4, DDIT4-AS1, DDN, DDO, DDOST, DDR1, DDRGK1, DDX1, DDX11L10, DDX17, DDX18, DDX19A, DDX19A-DT, DDX19B, DDX20, DDX21, DDX23, DDX27, DDX31, DDX39A, DDX39B,
DDX39B-AS1, DDX3X, DDX4, DDX41, DDX42, DDX46, DDX49, DDX5, DDX50, DDX52, DDX54, DDX55, DDX56, DDX59, DDX6, DDX60L, DEAF1, DECR1, DECR2, DEDD, DEDD2, DEF8, DEFA6, DEFB123, DEFB124,
DEGS1, DEGS2, DEK, DELE1, DENND10, DENND1A, DENND1B, DENND1C, DENND2A, DENND2B, DENND2C, DENND3, DENND3-AS1, DENND4A, DENND4B, DENND4C, DENND5A, DENND5B, DENND5B-AS1, DENND6A, DENND6A-DT, DENND6B, DENR, DEPDC1, DEPDC1B,
DEPDC4, DEPDC5, DEPDC7, DEPP1, DEPTOR, DERL1, DERL2, DESI1, DESI2, DEXI, DFFA, DGAT1, DGAT2L7P, DGCR2, DGCR5-1, DGCR6L, DGCR8, DGKA, DGKD, DGKE, DGKH, DGKQ, DGKZ, DGLUCY, DGUOK,
DGUOK-AS1, DHCR24, DHCR7, DHDDS, DHDH, DHFR, DHFR2, DHH-AS1, DHPS, DHRS1, DHRS11, DHRS12, DHRS13, DHRS2, DHRS3, DHRS4, DHRS4-AS1, DHRS4L2, DHTKD1, DHX15, DHX16, DHX29, DHX30, DHX32, DHX34,
DHX35, DHX36, DHX37, DHX38, DHX40, DHX57, DHX58, DHX8, DHX9, DIABLO, DIAPH1, DIAPH2, DIAPH3, DICER1, DIDO1, DIP2A, DIP2C, DIP2C-AS1, DIPK1A, DIPK2A, DIS3, DIS3L, DIS3L-AS1, DIS3L2, DIS3L2P1,
DISC1, DIXDC1, DKFZP434A062, DKK1, DKKL1, DLAT, DLC1, DLD, DLEU2, DLG1, DLG1-AS1, DLG2, DLG4, DLG5, DLGAP4, DLGAP4-AS1, DLGAP5, DLK1, DLK2, DLL1, DLL3, DLL4, DLST, DLX1, DLX2,
DLX2-DT, DLX3, DLX4, DLX5, DLX6, DMAC2, DMAC2L, DMAP1, DMGDH, DMKN, DMPK, DMTF1, DMTF1-AS1, DMTN, DMWD, DMXL1, DMXL2, DNA2, DNAAF1, DNAAF10, DNAAF11, DNAAF19, DNAAF3, DNAAF3-AS1, DNAAF5,
DNAAF6, DNAAF8, DNAAF9, DNAH10, DNAH17, DNAH2, DNAH3, DNAH7, DNAI1, DNAI2, DNAI4, DNAI7, DNAJA1, DNAJA2, DNAJA2-DT, DNAJA3, DNAJA4, DNAJB1, DNAJB11, DNAJB12, DNAJB13, DNAJB14, DNAJB2, DNAJB3, DNAJB4,
DNAJB5, DNAJB5-DT, DNAJB6, DNAJB6P8, DNAJB8, DNAJB8-AS1, DNAJB9, DNAJC1, DNAJC10, DNAJC11, DNAJC13, DNAJC14, DNAJC16, DNAJC17, DNAJC18, DNAJC19, DNAJC2, DNAJC22, DNAJC24, DNAJC27, DNAJC27-AS1, DNAJC28, DNAJC3, DNAJC3-DT, DNAJC30,
DNAJC4, DNAJC5, DNAJC5G, DNAJC7, DNAJC8, DNAJC9-AS1, DNASE1, DNASE1L1, DNASE1L2, DND1, DNER, DNHD1, DNLZ, DNM1, DNM1L, DNM1P33, DNM2, DNMT1, DNMT3A, DNMT3B, DNPEP, DNPEP-AS1, DNTTIP1, DNTTIP2, DOC2A,
DOCK1, DOCK2, DOCK3, DOCK4, DOCK5, DOCK6, DOCK7, DOCK7-DT, DOCK8, DOCK9, DOHH, DOK1, DOK3, DOK4, DOK6, DOK7, DOLK, DONSON, DOP1A, DOP1B, DOT1L, DPAGT1, DPCD, DPEP1, DPEP2,
DPF1, DPF3, DPH1, DPH2, DPH3, DPH5, DPH5-DT, DPH6, DPH6-DT, DPH7, DPM1, DPM2, DPP10, DPP10-AS1, DPP3, DPP4, DPP6, DPP7, DPP8, DPP9, DPY19L1, DPY19L2P2, DPY19L2P4, DPY19L2P5, DPY19L3,
DPY19L3-DT, DPY19L4, DPY30, DPYD, DPYS, DPYSL2, DPYSL3, DQX1, DR1, DRAM1, DRAM2, DRAP1, DRAXIN, DRC10, DRC11L, DRC12, DRC3, DRC4, DRC5, DRC7, DRC8, DRC9, DRD1, DRD4, DRG1,
DRG2, DRGX, DRICH1, DROSHA, DSC2, DSCAML1, DSCC1, DSE, DSEL-AS1, DSG2, DSN1, DSP, DSP-AS1, DST, DSTN, DSTYK, DTD1, DTL, DTNA, DTNB, DTNBP1, DTWD1, DTWD2, DTX3, DTX4,
DTYMK, DUOX1, DUS1L, DUS2, DUS3L, DUS4L, DUSP1, DUSP11, DUSP13B, DUSP14, DUSP15, DUSP16, DUSP18, DUSP2, DUSP22, DUSP28, DUSP29, DUSP3, DUSP4, DUSP5, DUSP7, DUSP9, DUT, DUT-AS1, DUX4L16,
DUX4L17, DUX4L18, DUX4L26, DUX4L34, DVL1, DVL2, DVL3, DXO, DYDC1, DYM, DYNC1H1, DYNC1I2, DYNC1LI1, DYNC1LI2-DT, DYNC2I1, DYNC2I2, DYNLL1, DYNLL2-DT, DYNLRB1, DYNLRB2, DYNLT1, DYNLT2, DYNLT2B, DYNLT3, DYNLT4,
DYRK1A, DYRK1B, DYRK2, DYRK3, DYRK3-AS1, DYRK4, DYSF, DZANK1, DZIP1, DZIP3, E2F3, E2F4, E2F5, E2F6, E2F7, E2F8, E4F1, EAF1, EAF2, EAPP, EARS2, EBAG9, EBF1, EBF2, EBF3,
EBF4, EBI3, EBLN3P, EBNA1BP2, EBP, ECD, ECE1, ECE1-AS1, ECE2, ECEL1, ECH1, ECHDC1, ECHDC2, ECI1, ECI1-AS1, ECI2, ECI2-DT, ECM1, ECPAS, ECSIT, ECT2, ECT2L, EDARADD, EDC3, EDC4,
EDEM1, EDF1, EDN1, EDRF1, EDRF1-DT, EEA1, EED, EEF1A1, EEF1A1P23, EEF1A2, EEF1AKMT2, EEF1AKMT3, EEF1B2, EEF1D, EEF1DP7, EEF1E1, EEF1G, EEF1GP7, EEF2, EEF2K, EEFSEC, EEIG1, EEIG2, EEPD1, EFCAB10,
EFCAB13, EFCAB5, EFCAB6, EFCAB7, EFCAB8, EFCC1, EFEMP2, EFHB, EFHC1, EFHD1, EFHD2, EFL1, EFNA1, EFNA2, EFNA3, EFNA4, EFNA4-EFNA3, EFNA5, EFR3B, EFTUD2, EGFL7, EGFL8, EGFLAM, EGFR, EGLN1,
EGLN2, EGLN3, EGR3, EGR4, EHBP1, EHBP1-AS1, EHBP1L1, EHD1, EHD2, EHD3, EHD4, EHHADH, EHMT1, EHMT2, EI24, EID1, EIF1, EIF1AD, EIF1AX, EIF1B, EIF2A, EIF2AK1, EIF2AK2, EIF2AK3, EIF2AK3-DT,
EIF2AK4, EIF2B1, EIF2B3, EIF2B4, EIF2B5, EIF2D, EIF2S2, EIF2S3, EIF2S3P1, EIF3B, EIF3D, EIF3E, EIF3F, EIF3G, EIF3H, EIF3I, EIF3J, EIF3J-DT, EIF3K, EIF3L, EIF3M, EIF4A1, EIF4A1P12, EIF4A2, EIF4A3,
EIF4B, EIF4E, EIF4E2, EIF4EBP1, EIF4EBP2, EIF4EBP3, EIF4ENIF1, EIF4G1, EIF4G2, EIF4G3, EIF4H, EIF5, EIF5A, EIF5A2, EIF5B, EIF6, EIPR1, ELAC2, ELANE, ELAPOR1, ELAVL1, ELF1, ELF2, ELF3, ELF4,
ELFN1-AS1, ELK1, ELK3, ELK4, ELL3, ELMO1-AS1, ELMO2, ELMOD1, ELMOD2, ELMOD3, ELN, ELOA, ELOA-AS1, ELOB, ELOBP1, ELOBP2, ELOC, ELOF1, ELOVL1, ELOVL2-AS1, ELOVL5, ELOVL6, ELOVL7, ELP1, ELP2,
ELP3, ELP4, ELP5, ELP6, EMBP1, EMC1, EMC1-AS1, EMC2, EMC3, EMC4, EMC6, EMC7, EMC8, EMC9, EMD, EME1, EME2, EMG1, EMG1-1, EMID1, EMILIN2, EMILIN3, EML1, EML2, EML2-AS1,
EML3, EML4-AS1, EML6, EMP3, EMSY-DT, EMX1, EMX2OS, ENAH, ENC1, ENDOD1, ENDOG, ENDOV, ENG, ENGASE, ENKD1, ENKUR, ENO1, ENO1-AS1, ENO1P1, ENO2, ENO3, ENOPH1, ENOSF1, ENPP1, ENPP3,
ENPP7, ENSA, ENSG00000004866, ENSG00000064489, ENSG00000100101, ENSG00000103472, ENSG00000105793, ENSG00000105889, ENSG00000106540, ENSG00000111671, ENSG00000111780, ENSG00000111850, ENSG00000115239, ENSG00000116957, ENSG00000119660, ENSG00000120341, ENSG00000120709, ENSG00000124224, ENSG00000124593, ENSG00000125514, ENSG00000128438, ENSG00000130703, ENSG00000132204, ENSG00000133808, ENSG00000133961,
ENSG00000137843, ENSG00000139323, ENSG00000140650, ENSG00000141858, ENSG00000141979, ENSG00000144455, ENSG00000144785, ENSG00000145075, ENSG00000145391, ENSG00000145979, ENSG00000146521, ENSG00000148362, ENSG00000149557, ENSG00000151327, ENSG00000156273, ENSG00000158169, ENSG00000158747, ENSG00000159216, ENSG00000159239, ENSG00000159712, ENSG00000163156, ENSG00000163602, ENSG00000164053, ENSG00000164393, ENSG00000164616,
ENSG00000166104, ENSG00000166272, ENSG00000166848, ENSG00000167459, ENSG00000167774, ENSG00000167807, ENSG00000168852, ENSG00000169084, ENSG00000169093, ENSG00000169253, ENSG00000170919, ENSG00000171714, ENSG00000172974, ENSG00000174840, ENSG00000175170, ENSG00000175604, ENSG00000176007, ENSG00000176124, ENSG00000176222, ENSG00000176659, ENSG00000176700, ENSG00000176912, ENSG00000176933, ENSG00000176998, ENSG00000177173,
ENSG00000177738, ENSG00000177855, ENSG00000178636, ENSG00000179082, ENSG00000180071, ENSG00000180385, ENSG00000180867, ENSG00000181222, ENSG00000181977, ENSG00000182057, ENSG00000182109, ENSG00000182351, ENSG00000182621, ENSG00000182912, ENSG00000183169, ENSG00000183239, ENSG00000183514, ENSG00000183688, ENSG00000184012, ENSG00000184188, ENSG00000184220, ENSG00000185168, ENSG00000186184, ENSG00000186301, ENSG00000186448,
ENSG00000187536, ENSG00000187870, ENSG00000188002, ENSG00000188223, ENSG00000188365, ENSG00000188460, ENSG00000188831, ENSG00000196096, ENSG00000196295, ENSG00000196301, ENSG00000196593, ENSG00000196605, ENSG00000196741, ENSG00000196826, ENSG00000197099, ENSG00000197182, ENSG00000197536, ENSG00000197912, ENSG00000198211, ENSG00000198454, ENSG00000198526, ENSG00000198948, ENSG00000199883, ENSG00000201628, ENSG00000202360,
ENSG00000203321, ENSG00000203413, ENSG00000203441, ENSG00000203497, ENSG00000203706, ENSG00000203761, ENSG00000203804, ENSG00000204055, ENSG00000204183, ENSG00000204352, ENSG00000204685, ENSG00000204709, ENSG00000204791, ENSG00000204860, ENSG00000204894, ENSG00000205018, ENSG00000205414, ENSG00000205488, ENSG00000205534, ENSG00000205622, ENSG00000205716, ENSG00000205794, ENSG00000206145, ENSG00000206168, ENSG00000206417,
ENSG00000206828, ENSG00000211513, ENSG00000211673, ENSG00000211674, ENSG00000211678, ENSG00000211682, ENSG00000212127, ENSG00000212769, ENSG00000212978, ENSG00000213036, ENSG00000213076, ENSG00000213120, ENSG00000213133, ENSG00000213197, ENSG00000213210, ENSG00000213247, ENSG00000213277, ENSG00000213279, ENSG00000213297, ENSG00000213368, ENSG00000213569, ENSG00000213590, ENSG00000213612, ENSG00000213703, ENSG00000213761,
ENSG00000213770, ENSG00000213888, ENSG00000213904, ENSG00000213926, ENSG00000213959, ENSG00000213987, ENSG00000214041, ENSG00000214189, ENSG00000214200, ENSG00000214347, ENSG00000214369, ENSG00000214433, ENSG00000214439, ENSG00000214460, ENSG00000214533, ENSG00000214559, ENSG00000214657, ENSG00000214743, ENSG00000214772, ENSG00000214815, ENSG00000214875, ENSG00000214881, ENSG00000214900, ENSG00000214999, ENSG00000215006,
ENSG00000215067, ENSG00000215146, ENSG00000215154, ENSG00000215156, ENSG00000215158, ENSG00000215237, ENSG00000215353, ENSG00000215440, ENSG00000215447, ENSG00000215448, ENSG00000215467, ENSG00000215493, ENSG00000215734, ENSG00000215785, ENSG00000215790, ENSG00000215811, ENSG00000215838, ENSG00000215878, ENSG00000215881, ENSG00000215905, ENSG00000216307, ENSG00000216412, ENSG00000216439, ENSG00000216676, ENSG00000216687,
ENSG00000216775, ENSG00000216813, ENSG00000216906, ENSG00000217372, ENSG00000217408, ENSG00000217643, ENSG00000217783, ENSG00000217801, ENSG00000217805, ENSG00000217825, ENSG00000217862, ENSG00000218175, ENSG00000218313, ENSG00000218672, ENSG00000218868, ENSG00000218976, ENSG00000218980, ENSG00000219294, ENSG00000219565, ENSG00000219681, ENSG00000219682, ENSG00000219700, ENSG00000219891, ENSG00000220347, ENSG00000220483,
ENSG00000220635, ENSG00000220666, ENSG00000220734, ENSG00000220804, ENSG00000221857, ENSG00000221990, ENSG00000222438, ENSG00000223398, ENSG00000223436, ENSG00000223473, ENSG00000223475, ENSG00000223476, ENSG00000223478, ENSG00000223519, ENSG00000223546, ENSG00000223595, ENSG00000223635, ENSG00000223646, ENSG00000223653, ENSG00000223657, ENSG00000223669, ENSG00000223714, ENSG00000223734, ENSG00000223745, ENSG00000223749,
ENSG00000223777, ENSG00000223791, ENSG00000223797, ENSG00000223799, ENSG00000223813, ENSG00000223849, ENSG00000224032, ENSG00000224043, ENSG00000224063, ENSG00000224078, ENSG00000224086, ENSG00000224093, ENSG00000224097, ENSG00000224121, ENSG00000224144, ENSG00000224157, ENSG00000224222, ENSG00000224311, ENSG00000224318, ENSG00000224331, ENSG00000224358, ENSG00000224366, ENSG00000224410, ENSG00000224418, ENSG00000224441,
ENSG00000224442, ENSG00000224447, ENSG00000224448, ENSG00000224465, ENSG00000224467, ENSG00000224476, ENSG00000224497, ENSG00000224505, ENSG00000224553, ENSG00000224555, ENSG00000224579, ENSG00000224614, ENSG00000224616, ENSG00000224620, ENSG00000224629, ENSG00000224647, ENSG00000224669, ENSG00000224728, ENSG00000224807, ENSG00000224888, ENSG00000224896, ENSG00000224916, ENSG00000224988, ENSG00000225098, ENSG00000225138,
ENSG00000225142, ENSG00000225173, ENSG00000225205, ENSG00000225234, ENSG00000225264, ENSG00000225293, ENSG00000225336, ENSG00000225358, ENSG00000225392, ENSG00000225398, ENSG00000225407, ENSG00000225415, ENSG00000225446, ENSG00000225506, ENSG00000225511, ENSG00000225741, ENSG00000225774, ENSG00000225806, ENSG00000225807, ENSG00000225813, ENSG00000225850, ENSG00000225857, ENSG00000225864, ENSG00000225905, ENSG00000225914,
ENSG00000225931, ENSG00000225975, ENSG00000225979, ENSG00000226068, ENSG00000226074, ENSG00000226200, ENSG00000226239, ENSG00000226243, ENSG00000226314, ENSG00000226330, ENSG00000226386, ENSG00000226390, ENSG00000226419, ENSG00000226420, ENSG00000226425, ENSG00000226435, ENSG00000226455, ENSG00000226477, ENSG00000226507, ENSG00000226543, ENSG00000226557, ENSG00000226558, ENSG00000226595, ENSG00000226659, ENSG00000226666,
ENSG00000226668, ENSG00000226683, ENSG00000226745, ENSG00000226747, ENSG00000226767, ENSG00000226803, ENSG00000226819, ENSG00000226853, ENSG00000226856, ENSG00000226864, ENSG00000226886, ENSG00000226900, ENSG00000226938, ENSG00000226942, ENSG00000226944, ENSG00000226945, ENSG00000226976, ENSG00000226986, ENSG00000226987, ENSG00000227014, ENSG00000227018, ENSG00000227028, ENSG00000227036, ENSG00000227068, ENSG00000227088,
ENSG00000227110, ENSG00000227141, ENSG00000227195, ENSG00000227203, ENSG00000227397, ENSG00000227398, ENSG00000227432, ENSG00000227482, ENSG00000227497, ENSG00000227508, ENSG00000227513, ENSG00000227538, ENSG00000227540, ENSG00000227543, ENSG00000227589, ENSG00000227634, ENSG00000227671, ENSG00000227702, ENSG00000227713, ENSG00000227742, ENSG00000227755, ENSG00000227758, ENSG00000227766, ENSG00000227775, ENSG00000227799,
ENSG00000227938, ENSG00000227946, ENSG00000227953, ENSG00000227959, ENSG00000227973, ENSG00000228015, ENSG00000228043, ENSG00000228065, ENSG00000228076, ENSG00000228141, ENSG00000228144, ENSG00000228174, ENSG00000228175, ENSG00000228217, ENSG00000228261, ENSG00000228265, ENSG00000228274, ENSG00000228293, ENSG00000228323, ENSG00000228327, ENSG00000228348, ENSG00000228350, ENSG00000228366, ENSG00000228393, ENSG00000228404,
ENSG00000228432, ENSG00000228481, ENSG00000228485, ENSG00000228624, ENSG00000228702, ENSG00000228703, ENSG00000228709, ENSG00000228791, ENSG00000228801, ENSG00000228807, ENSG00000228814, ENSG00000228816, ENSG00000228829, ENSG00000228835, ENSG00000228917, ENSG00000228953, ENSG00000228957, ENSG00000228998, ENSG00000229010, ENSG00000229046, ENSG00000229068, ENSG00000229086, ENSG00000229107, ENSG00000229112, ENSG00000229162,
ENSG00000229167, ENSG00000229259, ENSG00000229266, ENSG00000229365, ENSG00000229386, ENSG00000229435, ENSG00000229485, ENSG00000229492, ENSG00000229497, ENSG00000229498, ENSG00000229539, ENSG00000229582, ENSG00000229658, ENSG00000229666, ENSG00000229738, ENSG00000229766, ENSG00000229862, ENSG00000229931, ENSG00000229947, ENSG00000229970, ENSG00000230026, ENSG00000230046, ENSG00000230084, ENSG00000230091, ENSG00000230104,
ENSG00000230140, ENSG00000230157, ENSG00000230185, ENSG00000230212, ENSG00000230323, ENSG00000230337, ENSG00000230385, ENSG00000230415, ENSG00000230438, ENSG00000230450, ENSG00000230457, ENSG00000230477, ENSG00000230485, ENSG00000230501, ENSG00000230526, ENSG00000230530, ENSG00000230535, ENSG00000230555, ENSG00000230570, ENSG00000230641, ENSG00000230658, ENSG00000230690, ENSG00000230695, ENSG00000230715, ENSG00000230813,
ENSG00000230832, ENSG00000230834, ENSG00000230865, ENSG00000230899, ENSG00000230910, ENSG00000230914, ENSG00000230955, ENSG00000230958, ENSG00000231079, ENSG00000231086, ENSG00000231113, ENSG00000231123, ENSG00000231154, ENSG00000231160, ENSG00000231167, ENSG00000231170, ENSG00000231207, ENSG00000231222, ENSG00000231245, ENSG00000231294, ENSG00000231304, ENSG00000231345, ENSG00000231362, ENSG00000231392, ENSG00000231441,
ENSG00000231471, ENSG00000231513, ENSG00000231534, ENSG00000231550, ENSG00000231566, ENSG00000231585, ENSG00000231588, ENSG00000231668, ENSG00000231684, ENSG00000231703, ENSG00000231744, ENSG00000231764, ENSG00000231770, ENSG00000231793, ENSG00000231827, ENSG00000231840, ENSG00000231856, ENSG00000231881, ENSG00000231906, ENSG00000231909, ENSG00000231920, ENSG00000231933, ENSG00000231980, ENSG00000232022, ENSG00000232044,
ENSG00000232065, ENSG00000232080, ENSG00000232090, ENSG00000232098, ENSG00000232104, ENSG00000232202, ENSG00000232208, ENSG00000232229, ENSG00000232230, ENSG00000232259, ENSG00000232265, ENSG00000232273, ENSG00000232298, ENSG00000232350, ENSG00000232352, ENSG00000232354, ENSG00000232406, ENSG00000232412, ENSG00000232454, ENSG00000232480, ENSG00000232504, ENSG00000232515, ENSG00000232525, ENSG00000232600, ENSG00000232603,
ENSG00000232633, ENSG00000232654, ENSG00000232663, ENSG00000232702, ENSG00000232736, ENSG00000232756, ENSG00000232783, ENSG00000232794, ENSG00000232874, ENSG00000232909, ENSG00000232912, ENSG00000232917, ENSG00000232925, ENSG00000233038, ENSG00000233058, ENSG00000233081, ENSG00000233098, ENSG00000233111, ENSG00000233155, ENSG00000233203, ENSG00000233246, ENSG00000233268, ENSG00000233352, ENSG00000233383, ENSG00000233396,
ENSG00000233480, ENSG00000233483, ENSG00000233509, ENSG00000233644, ENSG00000233656, ENSG00000233672, ENSG00000233720, ENSG00000233723, ENSG00000233751, ENSG00000233766, ENSG00000233797, ENSG00000233806, ENSG00000233825, ENSG00000233871, ENSG00000233918, ENSG00000233937, ENSG00000233974, ENSG00000234004, ENSG00000234102, ENSG00000234147, ENSG00000234174, ENSG00000234233, ENSG00000234261, ENSG00000234279, ENSG00000234332,
ENSG00000234350, ENSG00000234354, ENSG00000234356, ENSG00000234457, ENSG00000234476, ENSG00000234494, ENSG00000234509, ENSG00000234535, ENSG00000234575, ENSG00000234607, ENSG00000234627, ENSG00000234699, ENSG00000234761, ENSG00000234773, ENSG00000234816, ENSG00000234871, ENSG00000234927, ENSG00000235009, ENSG00000235010, ENSG00000235021, ENSG00000235035, ENSG00000235036, ENSG00000235042, ENSG00000235051, ENSG00000235079,
ENSG00000235084, ENSG00000235090, ENSG00000235108, ENSG00000235128, ENSG00000235151, ENSG00000235189, ENSG00000235214, ENSG00000235316, ENSG00000235354, ENSG00000235361, ENSG00000235363, ENSG00000235408, ENSG00000235411, ENSG00000235424, ENSG00000235489, ENSG00000235563, ENSG00000235665, ENSG00000235669, ENSG00000235720, ENSG00000235738, ENSG00000235746, ENSG00000235790, ENSG00000235912, ENSG00000235944, ENSG00000235994,
ENSG00000236017, ENSG00000236018, ENSG00000236021, ENSG00000236099, ENSG00000236107, ENSG00000236121, ENSG00000236153, ENSG00000236156, ENSG00000236200, ENSG00000236255, ENSG00000236262, ENSG00000236269, ENSG00000236323, ENSG00000236333, ENSG00000236519, ENSG00000236527, ENSG00000236540, ENSG00000236562, ENSG00000236591, ENSG00000236658, ENSG00000236677, ENSG00000236790, ENSG00000236848, ENSG00000236869, ENSG00000236890,
ENSG00000236894, ENSG00000236928, ENSG00000236957, ENSG00000237004, ENSG00000237021, ENSG00000237026, ENSG00000237053, ENSG00000237054, ENSG00000237121, ENSG00000237126, ENSG00000237154, ENSG00000237180, ENSG00000237217, ENSG00000237259, ENSG00000237263, ENSG00000237265, ENSG00000237268, ENSG00000237298, ENSG00000237301, ENSG00000237380, ENSG00000237398, ENSG00000237402, ENSG00000237423, ENSG00000237436, ENSG00000237438,
ENSG00000237499, ENSG00000237517, ENSG00000237580, ENSG00000237601, ENSG00000237637, ENSG00000237646, ENSG00000237669, ENSG00000237716, ENSG00000237722, ENSG00000237753, ENSG00000237786, ENSG00000237799, ENSG00000237836, ENSG00000237854, ENSG00000237861, ENSG00000237879, ENSG00000237945, ENSG00000237978, ENSG00000237980, ENSG00000237987, ENSG00000238018, ENSG00000238045, ENSG00000238058, ENSG00000238061, ENSG00000238085,
ENSG00000238123, ENSG00000238132, ENSG00000238138, ENSG00000238164, ENSG00000238225, ENSG00000238251, ENSG00000238279, ENSG00000238287, ENSG00000238290, ENSG00000239443, ENSG00000239445, ENSG00000239523, ENSG00000239569, ENSG00000239809, ENSG00000239831, ENSG00000239911, ENSG00000239944, ENSG00000239969, ENSG00000240050, ENSG00000240063, ENSG00000240122, ENSG00000240132, ENSG00000240429, ENSG00000240477, ENSG00000240490,
ENSG00000240761, ENSG00000240790, ENSG00000241286, ENSG00000241318, ENSG00000241411, ENSG00000241456, ENSG00000241547, ENSG00000241572, ENSG00000241661, ENSG00000241810, ENSG00000241907, ENSG00000241990, ENSG00000242073, ENSG00000242147, ENSG00000242162, ENSG00000242242, ENSG00000242307, ENSG00000242337, ENSG00000242358, ENSG00000242797, ENSG00000243024, ENSG00000243388, ENSG00000243479, ENSG00000243491, ENSG00000243501,
ENSG00000243696, ENSG00000243915, ENSG00000243974, ENSG00000243995, ENSG00000244036, ENSG00000244086, ENSG00000244239, ENSG00000244265, ENSG00000244286, ENSG00000244300, ENSG00000244490, ENSG00000244513, ENSG00000244556, ENSG00000244560, ENSG00000244619, ENSG00000244627, ENSG00000244649, ENSG00000244879, ENSG00000245059, ENSG00000245112, ENSG00000245281, ENSG00000245322, ENSG00000245330, ENSG00000245468, ENSG00000245526
